Organism: Homo sapiens
Source: Gene Ontology annotations
Aspect: biological process
Evidence codes: IEA electronic annotation

Genes annotated directly (1):
- CTNNB1 (catenin beta 1): involved in, IEA

Further genes annotated to more specific terms (4):
NRP1, NRP2, SIX1, SIX4

GO term: cranial ganglion development
The process whose specific outcome is the progression of a cranial ganglion over time, from its formation to the mature structure.
Identifier: GO:0061550
Parent terms: is a ganglion development; part of cranial nerve development
Child terms with annotated genes: trigeminal ganglion development (4); facioacoustic ganglion development (2)
